TLN1
Homo sapiens, miEAA, miRTarBase mature

microRNAs (95):
hsa-miR-2681-5p, hsa-miR-1268b, hsa-miR-3132, hsa-miR-4284, hsa-miR-6870-5p, hsa-miR-6769a-3p, hsa-miR-4651, hsa-miR-616-5p, hsa-miR-7977, hsa-miR-6842-5p, hsa-miR-544b, hsa-miR-6726-5p, hsa-miR-1273h-5p, hsa-miR-920, hsa-miR-6803-5p, hsa-miR-8080, hsa-miR-92b-3p, hsa-miR-3689c, hsa-miR-4723-5p, hsa-let-7b-5p, hsa-miR-3689a-3p, hsa-miR-1827, hsa-miR-6830-5p, hsa-miR-340-3p, hsa-miR-6808-5p,
hsa-miR-484, hsa-miR-6893-5p, hsa-miR-3122, hsa-miR-30c-1-3p, hsa-miR-4665-5p, hsa-miR-6827-5p, hsa-miR-6752-5p, hsa-miR-4271, hsa-miR-3613-3p, hsa-miR-940, hsa-miR-1268a, hsa-miR-7110-5p, hsa-miR-197-5p, hsa-miR-4300, hsa-miR-4293, hsa-miR-3913-5p, hsa-miR-561-5p, hsa-miR-6780a-5p, hsa-miR-4472, hsa-miR-1275, hsa-miR-124-3p, hsa-miR-24-3p, hsa-miR-625-5p, hsa-miR-193b-3p, hsa-miR-372-5p,
hsa-miR-371a-5p, hsa-miR-6827-3p, hsa-miR-637, hsa-miR-30b-3p, hsa-miR-193a-3p, hsa-miR-608, hsa-miR-4662a-3p, hsa-miR-6090, hsa-miR-383-3p, hsa-miR-450a-1-3p, hsa-miR-887-5p, hsa-miR-5698, hsa-miR-1229-5p, hsa-miR-3682-5p, hsa-miR-3689b-3p, hsa-miR-92a-3p, hsa-miR-4525, hsa-miR-4282, hsa-miR-5010-5p, hsa-miR-760, hsa-miR-4725-3p, hsa-miR-6756-5p, hsa-miR-25-3p, hsa-miR-6788-5p, hsa-miR-6779-5p,
hsa-miR-371b-5p, hsa-miR-373-5p, hsa-miR-6782-5p, hsa-miR-6751-5p, hsa-miR-5591-5p, hsa-miR-30c-2-3p, hsa-miR-6513-5p, hsa-miR-6835-5p, hsa-miR-6766-5p, hsa-miR-222-3p, hsa-miR-3115, hsa-miR-6780b-5p, hsa-miR-92a-2-5p, hsa-miR-7111-5p, hsa-miR-4731-5p, hsa-miR-6821-5p, hsa-miR-186-5p, hsa-miR-4447, hsa-miR-218-5p, hsa-miR-4649-3p
